Organism: Homo sapiens
Source: DisGeNET, curated associations
Class: Disease or Syndrome

Associated genes (8):
- BAG3 (BAG cochaperone 3): score 0.80; CLINGEN, CTD, GENOMICS_ENGLAND; 9 papers
- DES (desmin): score 0.70; CTD, GENOMICS_ENGLAND; 3 papers
- CRYAB (crystallin alpha B): score 0.48; GENOMICS_ENGLAND; 1 papers
- TTN (titin): score 0.46; GENOMICS_ENGLAND; 1 papers
- LDB3 (LIM domain binding 3): score 0.41; CTD; 0 papers
- PYROXD1 (pyridine nucleotide-disulphide oxidoreductase domain 1): score 0.32; CTD; 0 papers
- MATR3 (matrin 3): score 0.30; GENOMICS_ENGLAND; 1 papers
- KY (kyphoscoliosis peptidase): score 0.30; CTD; 0 papers

Disease: Myofibrillar Myopathy
UMLS: C2678065
